# endocytosis involved in viral entry into host cell

Organism: Mus musculus
Source: Gene Ontology annotations
Aspect: biological process
Evidence codes: IBA biological aspect of ancestor; IEA electronic annotation; IMP mutant phenotype; ISO sequence orthology; ISS sequence or structural similarity

Any endocytosis that is involved in the uptake of a virus into a host cell.

Genes annotated directly (4):
- Tpcn1 (two pore channel 1): involved in, IMP PMID:25722412; IEA; ISO
- Jpt2 (Jupiter microtubule associated homolog 2): involved in, ISO
- Ift80 (intraflagellar transport 80): acts upstream of or within, ISS PMID:34871331
- Tpcn2 (two pore segment channel 2): involved in, IMP PMID:25722412; IBA; IEA; ISO

Further genes annotated to more specific terms (12):
AU040320 BC051665 Cav1 Cav2 Cts3 Cts8 Ctsj Ctsm Eps15 Pikfyve Rnasek Siglec1

Identifier: GO:0075509
Synonyms: viral penetration via endocytosis followed by endosome disruption; virus endocytosis by host
Parent terms: is a symbiont entry into host cell
Child terms with annotated genes: receptor-mediated endocytosis of virus by host cell (13)
